Organism: Homo sapiens
Source: Alliance of Genome Resources disease annotations
Evidence codes: IAGP association of genotype and phenotype; IDA direct assay; IEA electronic annotation; IEP expression pattern

Associated genes (17):
- CDKN2B (cyclin dependent kinase inhibitor 2B): implicated via orthology, IEA based on Cdkn2b (Rno)
- NCAM1 (neural cell adhesion molecule 1): marker, IEP PMID:15100237
- EFEMP1 (EGF-like fibulin extracellular matrix protein 1): marker, IEP PMID:24080855
- TP73 (tumor protein p73): implicated, IDA PMID:29945573
- EPHX1 (epoxide hydrolase 1): implicated, IAGP PMID:16697254
- ESR1 (estrogen receptor 1): implicated, IDA PMID:17659810
- ALX4 (ALX homeobox 4): implicated, IDA PMID:20140221
- MSLN (mesothelin): implicated, IDA PMID:17785569 | marker via orthology, IEA based on Msln (Rno)
- WNT4 (Wnt family member 4): marker, IEP PMID:8168088
- TNC (tenascin C): marker, IEP PMID:12605648; IEP PMID:16928692
- WNT2 (Wnt family member 2): marker, IEP PMID:8168088
- CDKN2A (cyclin dependent kinase inhibitor 2A): implicated via orthology, IEA based on Cdkn2a (Rno), Cdkn2b (Rno)
- ESR2 (estrogen receptor 2): marker, IEP PMID:11721176
- FOSL1 (FOS like 1, AP-1 transcription factor subunit): marker, IEP PMID:17254320
- MAFA (MAF bZIP transcription factor A): implicated, IAGP
- SEPTIN9 (septin 9): implicated, IDA PMID:20140221
- APC (APC regulator of Wnt signaling pathway): implicated, IAGP PMID:11677205

Further genes annotated to more specific terms (117):
A2M, ACVR1B, ADA, ADM, AIP, ANAPC2, APC2, ATP7B, AVPR1B, AXIN2, BAP1, BCL10, BIRC7, BMP4, BMPR1A, BRAF, BTC, CARM1, CCND1, CCND2, CDH23, CDKN1A, CDKN1B, CEBPD, CHKA,
CHRNA7, CSNK1A1, CSNK1A1L, CSNK1D, CSNK1E, CUX1, CXCL12, CYP11B1, CYP11B2, CYP24A1, CYP2E1, DAXX, EMX2, EZH2, F5, FMR1, FOS, FXR1, FXR2, GNAS, GPR101, GPX2, GPX3, GRK2, GSTM1,
GSTP1, HNF1A, HP, HPGD, HPR, HTRA1, IHH, IL7R, INS, JUN, KDM6A, KIT, KRAS, MAPK8, MCAM, MEN1, MIR155, MIR192, MIR193A, MIR193B, MIR200B, MIR224, MLH1, MSH3, MUTYH,
MYC, NAT2, NCOA2, NF2, NPY5R, NTHL1, PLAG1, PLCG1, PRKACA, PRL, PRLR, PTCH1, PTGIS, PTGS2, PTPN11, RAC1, RAF1, RBP4, RNF43, RPS15, SDHA, SELENOH, SELENOP, SELENOS, SEPHS2,
SETD2, SLC2A2, SLC7A5, SMAD4, SMO, TET2, TGFA, TGFB1, TNFRSF1A, TPTEP2-CSNK1E, TRAF7, TTR, TXNRD3, USP8, WNT7B, WT1, XRCC1

Disease: adenoma
A cell type benign neoplasm that is composed_of epithelial tissue in which tumor cells form glands or glandlike structures.
Identifier: DOID:657
Synonyms: acinar cell adenoma; acinic cell adenoma; adenomas; basal cell adenoma; Basal Cell Adenomas; Monomorphic Adenoma
Parent terms: is a cell type benign neoplasm; is a Glandular and Epithelial Neoplasms
Child terms with annotated genes: colorectal adenoma (24); hepatocellular adenoma (8); villous adenoma (1); colon adenoma (7); cystadenoma (1); renal adenoma (1); pituitary adenoma (18); gastrointestinal adenoma (2); pleomorphic adenoma (1); bile duct adenoma (1); lung adenoma (1); oxyphilic adenoma (1); adrenal adenoma (3); adenomatoid tumor (1); Islet Cell Adenoma (10); Adenomatous Polyps (16); Mesothelioma (29); Fibroadenoma (2); Pancreatic Adenoma (11)
